# Liver-L1-B

Organism: Homo sapiens
Source: Enrichr library Azimuth 2023
Set type: marker genes of a cell type
Resource: https://azimuth.hubmapconsortium.org/

Genes (9):
- VPREB3 (V-set pre-B cell surrogate light chain 3)
- LTB (lymphotoxin beta)
- TCL1A (TCL1 family AKT coactivator A)
- CD79B (CD79b molecule)
- CD52 (CD52 molecule)
- POU2F2 (POU class 2 homeobox 2)
- CD37 (CD37 molecule)
- BANK1 (B cell scaffold protein with ankyrin repeats 1)
- CD79A (CD79a molecule)
